GOBP_VITAMIN_A_METABOLIC_PROCESS
Mus musculus, MSigDB 2026.2.Mm, GO biological process

vitamin A metabolic process

Exact source: GO:0006776

Members (6):
- Ces1e (carboxylesterase 1E)
- Dgat1 (diacylglycerol O-acyltransferase 1)
- Isx (intestine specific homeobox)
- Lipa (lipase A, lysosomal acid type)
- Lrat (lecithin-retinol acyltransferase (phosphatidylcholine-retinol-O-acyltransferase))
- Rbp1 (retinol binding protein 1, cellular)
